Organism: Homo sapiens
Source: Enrichr library Rare Diseases GeneRIF Gene Lists
Set type: genes associated with a disease
Resource: https://www.ncbi.nlm.nih.gov/gene/about-generif

Genes (405):
ABCB1, ABCC4, ADGRG1, ADRM1, AICDA, AIM2, AKAP4, AKT1, ALK, ALOX5, ANGPT2, ANXA5, APOA1, ARG1, ARHGDIB, ARL2BP, ATR, B2M, BCL6, BDNF, BLK, BLTP2, BRAF, BRCA1, BTK,
BTLA, C1GALT1C1, C3, CACNA1C, CACNA1S, CCL11, CCL18, CCL20, CCL3, CCL4, CCL5, CCND1, CCR4, CCR5, CCR7, CD101, CD160, CD163, CD19, CD1D, CD200, CD209, CD244, CD247, CD27,
CD274, CD28, CD3E, CD4, CD40, CD40LG, CD44, CD46, CD55, CD6, CD74, CD79B, CD81, CD86, CD8A, CDH1, CDKAL1, CFHR3, CFTR, CGAS, CHRFAM7A, CIITA, CLC, CLEC4M, CNR2,
COG5, COL17A1, CORO1A, CREB1, CRYAB, CSF2, CTAG2, CTSG, CTSS, CXCL1, CXCL10, CXCL11, CXCL12, CXCL13, CXCL2, CXCL3, CXCL8, CXCR3, CXCR4, CXCR5, CYBB, DCLRE1C, DEF6, DEFA5, DGKA,
DGKZ, DMD, DNAJC2, DNM1, DOCK8, DPP4, DYSF, EEF1A1, EFNA1, EFNA2, ELAVL1, ENTPD1, EPCAM, ERBB2, ESRRB, F2R, FAS, FASLG, FCGR2A, FCGR2C, FCGR3A, FERMT3, FGF7, FLT3LG, FMR1,
FOXP3, FXN, FYB1, FYN, GAA, GATA2, GATA3, GCSAM, GJA1, GJA5, GNAI1, GNAO1, GNLY, GPR22, GPX1, GZMB, H3-3A, HDAC8, HHLA2, HILPDA, HLA-A, HLA-B, HLA-C, HLA-DQA1, HLA-DQB1,
HLA-DRB1, HLA-G, HMGB1, HSH2D, HSP90AA1, ICAM1, ICAM3, ICOS, ID2, IFI30, IFNA1, IFNB1, IFNE, IFNG, IFNL1, IGHG1, IKBKB, IKZF1, IKZF2, IKZF3, IL10, IL11RA, IL12RB1, IL13, IL15,
IL16, IL17A, IL18, IL1B, IL1RN, IL2, IL21, IL22, IL23A, IL23R, IL27, IL2RA, IL2RG, IL3, IL7, INPP5D, IRF1, IRF5, IRF8, IRGM, ITGA4, ITGAL, ITGB1, ITGB2, JAK3,
JAKMIP1, JAM2, JAM3, KCNA3, KCNA5, KIR2DL1, KIR2DL2, KIR2DL3, KIR2DS1, KIR2DS2, KIR3DL1, KIR3DL2, KLF6, KLK6, KLRC1, KLRC2, KLRK1, KRT19, LAT, LCK, LCP2, LMNB1, LMO2, LRBA, LRRK2,
MAP2K3, MAPK14, MCL1, MCM4, MECP2, MERTK, MICA, MICB, MIR143, MIR155, MIR200B, MME, MMP10, MMP21, MOG, MUC5AC, MYD88, MYH6, NBN, NCAM1, NCF1C, NCF2, NCR1, NECTIN2, NF2,
NFATC2, NFE2L2, NFKB1, NFKB2, NFKBIA, NGF, NME1, NOD2, NOTCH1, NOTCH2, NQO1, NR3C2, NRAS, NT5E, NTF3, NTRK1, NTRK2, NTRK3, OCLN, OPRM1, ORAI1, ORAI3, P2RX7, PDCD1, PDGFB,
PDHX, PDPN, PECAM1, PFKFB2, PGD, PI3, PLAUR, PLCG1, PLS3, PML, POMT2, PPARA, PRAME, PRDM1, PRF1, PRKCB, PRKCQ, PRL, PRTN3, PTGS2, PTPRC, PVR, PYCARD, PYY, RAC1,
RAC2, RAD50, RAG1, RAG2, RECQL4, RELA, RELB, RGMA, RMRP, ROR1, RPH3A, RTKN2, RYR1, S100A4, S100A8, S100A9, SAE1, SAMHD1, SELE, SELP, SFN, SGPL1, SH2D1A, SIM2, SIX1,
SLAMF6, SLC16A1, SLC16A4, SLC25A13, SMAD3, SNCA, SOD2, SOX11, SPACA3, SPART, SPI1, SPN, SSB, SSX2, STAT2, STAT3, STAT5A, STX11, STXBP2, SURF1, SYTL1, SYTL2, TAC1, TARDBP, TBX21,
TCF7, TCF7L2, TCFL5, TCL1A, TET2, TGFA, TGFB1, TGFBR2, THBD, TIFA, TJP1, TK1, TLR4, TLR7, TLR9, TM6SF2, TMIGD2, TNF, TNFAIP3, TNFRSF10A, TNFRSF10B, TNFRSF13B, TNFRSF13C, TNFRSF14, TNFRSF18,
TNFRSF6B, TNFRSF8, TNFSF10, TNFSF13B, TOMM20, TP53, TRAF3IP2, TRD, TRG, TRIM22, TRPC7, TRPV2, TSPO, TUBG1, TUBGCP2, TUBGCP3, UBA2, UBE3A, UNC13D, USF1, UTP6, VAV1, VIM, VSIG4, VTCN1,
WAS, WWOX, XBP1, XIAP, ZAP70

Set: Lymphocytes absent
